Gene list: Pyruvate kinase deficiency
Species: Homo sapiens
Database: Enrichr library Rare Diseases GeneRIF ARCHS4 Predictions
Set type: genes associated with a disease
Resource: https://www.ncbi.nlm.nih.gov/gene/about-generif

Genes (200):
A1BG, ABCB10, ABCB10P4, ABCB11, ABCG8, ACSM2B, ACSM3, ACSM5, ADAMTS14, ADAMTSL4, ADH1A, ADH4, ADH6, AFM, AGXT, AGXT2, AHSP, AKR1C4, ALAD, ALDH1A2, ANGPTL3, ANK1, APCS, APOA5, APOC1,
APOC4-APOC2, APOF, ARG1, BAAT, BLVRB, BMP2K, BX004987.1, C3P1, C4BPA, C6, C8A, C8B, C9, CA1, CFH, CFHR1, CFHR2, CFHR3, CFHR4, CFHR5, CMBL, COL6A5, CPB2, CPED1, CR1L,
CT55, CTCFL, CYP2C8, CYP2C9, CYP2D6, CYP2E1, CYP4A11, CYP4A22, CYP8B1, DPYS, DSCR4, DSCR8, EIF2AK1, EPB42, EPOR, ERFE, ERMAP, F13B, F7, F9, FAM117A, FAM178B, FECH, FGB, FMO3,
FTCD, GABRE, GAGE1, GATA1, GFI1B, GMPR, GS1-600G8.4, GTPBP2, GYPA, GYPC, GYPE, GYS2, HAO1, HBBP1, HBE1, HBG1, HBG2, HBQ1, HEMGN, HK1, HMBS, HP, HPR, HPX, HRG,
HSD17B6, ICAM4, ICAM5, INHBC, ITIH1, ITIH4, KCNH2, KEL, KLF1, KNG1, LEPR, LRG1, LYL1, MAGEC2, MAN2A2, MASP2, MAT1A, MBL2, MIMS2, MPP1, MSI1, MTCO3P39, MTHFR, MTND4P20, NFE2,
NMU, NUP214, OR51B4, OR51B5, ORM1, ORM2, OSBP2, OTC, PAH, PI4KAP2, PIM1, PKLR, PLG, PON1, POU5F1P5, PPIL2, PRAME, PRODH2, RAB3IL1, RBP5, RCL1, RFESD, RHAG, RHCE, RHD,
RHOXF2, RIPOR3, RP11-12A20.12, RP13-16H11.9, RP4-608O15.3, RP5-966M1.6, RPL23AP47, SAA4, SAGE1, SERPINA4, SERPINC1, SIRAL2, SLC22A1, SLC22A7, SLC25A37, SLC25A47, SLC27A2, SLC2A2, SLCO1B1, SMIM1, SOD1P3, SPN, SPTA1, SPTB, SSX1,
SSX2, SSX2B, SSX3, TAL1, TANGO2, TAT, TDO2, TFR2, TFRC, TLCD4, TRIM10, TSPO2, TUFMP1, UBAC1, UGT1A4, UGT2B4, UGT2B7, UROC1, UROD, VTN, VWDE, XK, XKR3, YIF1B, ZNF595
